# single-stranded 3'-5' DNA helicase activity

Organism: Arabidopsis thaliana
Source: Gene Ontology annotations
Aspect: molecular function
Evidence codes: IBA biological aspect of ancestor

Catalysis of the reaction: ATP + H2O = ADP + phosphate, in the presence of single-stranded DNA; drives the unwinding of the DNA helix in the direction 3' to 5'.

Genes annotated directly (1):
- MCM6 (minichromosome maintenance (MCM2/3/5) family protein): contributes to, IBA

Identifier: GO:1990518
Parent terms: is a single-stranded DNA helicase activity; is a 3'-5' DNA helicase activity
